Organism: Homo sapiens
Source: miEAA, miRPathDB Reactome mature

microRNAs (15):
hsa-miR-130a-3p hsa-miR-615-3p hsa-miR-331-3p hsa-miR-488-3p hsa-miR-301b-3p hsa-miR-651-3p hsa-miR-4295 hsa-miR-423-3p hsa-miR-324-5p hsa-miR-653-5p hsa-miR-92a-3p hsa-miR-3666 hsa-miR-301a-3p hsa-miR-186-5p hsa-miR-454-3p

microRNA set: AUF1 (hnRNP D0) binds and destabilizes mRNA
